Gene set: Oncostatin M Signaling Pathway(Homo sapiens)
Species: Homo sapiens
Database: Harmonizome dataset WikiPathways Pathways 2014
Link: http://www.wikipathways.org/instance/WP2374_r73668
Set type: pathway

Genes (65):
CASP3, PTK2B, PTPN11, PRKCB, CASP7, PIK3R1, LDLR, CEBPB, HRAS, NFKBIA, PRKCA, LIFR, SERPINE1, CCL2, JAK2, CREB1, MAPK9, PIAS3, AKT1, MAP2K1, RPS6, SOCS3, CDK2, MAPK3, TIMP3,
PRKCH, STAT1, VEGFA, EGR1, JUNB, JAK1, STAT3, MAPK14, PXN, MMP1, PRKCD, MAPK1, GRB2, SOS1, NFKB1, RICTOR, MMP13, TP53, STAT5B, TYK2, OSM, MAPK8, IRS1, CCN1, OSMR,
RAF1, IL6ST, FOS, JUND, SHC1, CDKN1B, KRAS, RELA, HIF1A, MTOR, PRKCE, MAP2K2, SRC, MMP3, JAK3
